microRNA set: GO0006287 base excision repair gap filling
Species: Mus musculus
Database: miEAA, miRWalk GO mature

microRNAs (3):
mmu-miR-15a-5p, mmu-miR-26a-5p, mmu-miR-362-5p
